Organism: Mus musculus
Source: Gene Ontology annotations
Aspect: biological process
Evidence codes: IBA biological aspect of ancestor; IDA direct assay; IEA electronic annotation; IMP mutant phenotype; ISO sequence orthology; ISS sequence or structural similarity

Genes annotated directly (10):
- Alms1 (ALMS1, centrosome and basal body associated): acts upstream of or within, ISO
- Asap3 (ArfGAP with SH3 domain, ankyrin repeat and PH domain 3): involved in, ISS; IBA; IEA; ISO
- Bbs4 (Bardet-Biedl syndrome 4): acts upstream of or within, IMP (occurs in kidney medulla cell) PMID:23716571
- Mkks (McKusick-Kaufman syndrome): acts upstream of or within, IMP (occurs in kidney medulla cell) PMID:23716571
- Pik3r1 (phosphoinositide-3-kinase regulatory subunit 1): acts upstream of or within, IMP PMID:25217619 | involved in, IEA
- Pik3r2 (phosphoinositide-3-kinase regulatory subunit 2): acts upstream of or within, IMP PMID:25217619 | involved in, IEA
- Ptger4 (prostaglandin E receptor 4 (subtype EP4)): involved in, IDA (occurs in podocyte) PMID:14665434
- Synpo (synaptopodin): involved in, IDA PMID:15841212
- Tsc1 (TSC complex subunit 1): involved in, ISO
- Ttc8 (tetratricopeptide repeat domain 8): acts upstream of or within, IMP PMID:23716571

Genes annotated directly: involved in, IEA; ISO (5):
- Actg1 (actin, gamma, cytoplasmic 1)
- Was (Wiskott-Aldrich syndrome)
- Fhod1 (formin homology 2 domain containing 1)
- Rac1 (Rac family small GTPase 1)
- Cdc42 (cell division cycle 42)

Further genes annotated to more specific terms (86):
Sh3pxd2b, Carmil1, Abl1, Rhpn2, Myoc, Ccn2, Tjp1, Serpinf2, S100a10, Pfn3, Nrp1, Fhod3, Apoa1, Tacstd2, Arhgef5, Mtor, Ppfia1, Limk1, Arhgap6, Frmd7, Tac1, Tpm1, Itgb1bp1, Wnt4, Clasp2,
Pxn, Rhoa, Arhgef15, Phldb2, Rapgef3, Pak2, Kank3, Ppm1e, Clasp1, Tgfb3, Lpar1, Pfn1, Rgcc, Sorbs3, Nox4, Smad3, Dlc1, Braf, Inpp5k, Prkcq, Rhoc, Wasf2, Kiss1r, Pak1, Ccdc88a,
Fermt2, Coro2b, S1pr1, Tmeff2, Oaz3, Synpo2l, Epha1, Arhgap28, Ppp1r9a, Cd47, Pfn2, Tesk1, Tmsb15b2, Arap1, Arhgef10l, Cgnl1, Pdlim4, Rock2, Tacr1, Evl, Tgfbr1, Bag4, Sdc4, Arhgef18, Met,
Nf2, Rhpn1, Arhgef10, Gpr65, Kank2, Kank4, Stmn1, Ppm1f, F11r, Limch1, Pfn5

GO term: regulation of stress fiber assembly
Any process that modulates the frequency, rate or extent of the assembly of a stress fiber, a bundle of microfilaments and other proteins found in fibroblasts.
Identifier: GO:0051492
Synonyms: regulation of stress fibre formation
Parent terms: is a regulation of actin filament bundle assembly; is a regulation of actomyosin structure organization
Regulates: regulates stress fiber assembly
Child terms with annotated genes: positive regulation of stress fiber assembly (60); negative regulation of stress fiber assembly (34)
